GO term: fumarate transport
Species: Escherichia coli K-12
Database: Gene Ontology annotations
Description: The directed movement of fumarate into, out of or within a cell, or between cells, by means of some agent such as a transporter or pore.
Identifier: GO:0015741
Parent terms: is a C4-dicarboxylate transport
Aspect: biological process
Evidence codes: IDA direct assay; IEA electronic annotation; IMP mutant phenotype

Genes annotated directly (5):
- dctA (C4 dicarboxylate/orotate:H(+) symporter): acts upstream of or within, IDA PMID:10482502; IMP PMID:4346810
- dauA (aerobic C4-dicarboxylate transporter DauA): acts upstream of or within, IDA PMID:23278959
- dcuC (anaerobic C4-dicarboxylate transporter DcuC): involved in, IEA
- dcuA (C4-dicarboxylate transporter DcuA): involved in, IEA
- dcuB (anaerobic C4-dicarboxylate transporter DcuB): involved in, IEA
